Organism: Xenopus tropicalis
Source: Gene Ontology annotations
Aspect: biological process
Evidence codes: IBA biological aspect of ancestor; IEA electronic annotation

Genes annotated directly (2):
- cgas (cyclic GMP-AMP synthase): involved in, IBA
- mavs (mitochondrial antiviral signaling protein): acts upstream of or within, IEA

GO term: positive regulation of defense response to virus by host
Any host process that results in the promotion of antiviral immune response mechanisms, thereby limiting viral replication.
Identifier: GO:0002230
Synonyms: positive regulation of antiviral response by host; up regulation of antiviral response by host; up-regulation of antiviral response by host; upregulation of antiviral response by host
Parent terms: is a regulation of defense response to virus by host
